microRNA set: Wtap
Species: Mus musculus
Database: miEAA, miRTarBase mature

microRNAs (8):
mmu-miR-1930-5p, mmu-miR-466f-3p, mmu-miR-467f, mmu-miR-500-3p, mmu-miR-501-3p, mmu-miR-691, mmu-miR-697, mmu-miR-875-3p
